Gene list: duodenal ulcer
Species: Homo sapiens
Database: Harmonizome dataset DISEASES Text-mining Gene-Disease Association Evidence Scores
Description: Adding UMLS CUI for Curling Ulcer C0013295. (Human Disease Ontology, DOID_1724)
Set type: disease
Association: gene-disease associations from automated text-mining of biomedical literature
Measurement: association by text-mining

Genes (106):
- GAST (gastrin)
- ATP12A (ATPase H+/K+ transporting non-gastric alpha2 subunit)
- ATP4A (ATPase H+/K+ transporting subunit alpha)
- HRH2 (histamine receptor H2)
- SST (somatostatin)
- INS (insulin)
- GRP (gastrin releasing peptide)
- PPY (pancreatic polypeptide)
- CCK (cholecystokinin)
- ABO (ABO, alpha 1-3-N-acetylgalactosaminyltransferase and alpha 1-3-galactosyltransferase)
- PGC (progastricsin)
- OCM2 (oncomodulin 2)
- OCM (oncomodulin)
- NTS (neurotensin)
- CXCL8 (C-X-C motif chemokine ligand 8)
- DNAH8 (dynein axonemal heavy chain 8)
- GCG (glucagon)
- MLN (motilin)
- IL1B (interleukin 1 beta)
- IL1RN (interleukin 1 receptor antagonist)
- CYP2C19 (cytochrome P450 family 2 subfamily C member 19)
- LCT (lactase)
- CD79A (CD79a molecule)
- SCG5 (secretogranin V)
- DCLK3 (doublecortin like kinase 3)
- HSPB7 (heat shock protein family B (small) member 7)
- MUC5B (mucin 5B, oligomeric mucus/gel-forming)
- GIP (gastric inhibitory polypeptide)
- HNMT (histamine N-methyltransferase)
- EHF (ETS homologous factor)
- CBLIF (cobalamin binding intrinsic factor)
- ADGRL1 (adhesion G protein-coupled receptor L1)
- SPAG6 (sperm associated antigen 6)
- ADH7 (alcohol dehydrogenase 7 (class IV), mu or sigma polypeptide)
- TRH (thyrotropin releasing hormone)
- SOD2 (superoxide dismutase 2)
- CAT (catalase)
- CBS (cystathionine beta-synthase)
- ALPG (alkaline phosphatase, germ cell)
- ALPP (alkaline phosphatase, placental)
- ALPL (alkaline phosphatase, biomineralization associated)
- TFF2 (trefoil factor 2)
- HLA-DQA1 (major histocompatibility complex, class II, DQ alpha 1)
- HLA-DQA2 (major histocompatibility complex, class II, DQ alpha 2)
- CALCA (calcitonin related polypeptide alpha)
- POMC (proopiomelanocortin)
- ADM2 (adrenomedullin 2)
- FGD5 (FYVE, RhoGEF and PH domain containing 5)
- DLGAP2 (DLG associated protein 2)
- VGF (VGF nerve growth factor inducible)
- FGF2 (fibroblast growth factor 2)
- SERPINA1 (serpin family A member 1)
- TES (testin LIM domain protein)
- HSPA1L (heat shock protein family A (Hsp70) member 1 like)
- PGA4 (pepsinogen A4)
- PGA3 (pepsinogen A3)
- IFT122 (intraflagellar transport 122)
- MUC6 (mucin 6, oligomeric mucus/gel-forming (gene/pseudogene))
- PSCA (prostate stem cell antigen)
- TET3 (tet methylcytosine dioxygenase 3)
- CCKAR (cholecystokinin A receptor)
- H2AC20 (H2A clustered histone 20)
- H2AC19 (H2A clustered histone 19)
- H2AC18 (H2A clustered histone 18)
- EGR1 (early growth response 1)
- ALB (albumin)
- PRL (prolactin)
- MGAM (maltase-glucoamylase)
- F2 (coagulation factor II, thrombin)
- EBF2 (EBF transcription factor 2)
- HDC (histidine decarboxylase)
- PRSS21 (serine protease 21)
- TNF (tumor necrosis factor)
- PPIB (peptidylprolyl isomerase B)
- PRAMEF10 (PRAME family member 10)
- GRHL1 (grainyhead like transcription factor 1)
- SCARF1 (scavenger receptor class F member 1)
- FUCA2 (alpha-L-fucosidase 2)
- CYGB (cytoglobin)
- GHRL (ghrelin and obestatin prepropeptide)
- ADH4 (alcohol dehydrogenase 4 (class II), pi polypeptide)
- FBXL15 (F-box and leucine rich repeat protein 15)
- OAF (out at first homolog)
- CA6 (carbonic anhydrase 6)
- AMY2A (amylase alpha 2A)
- CD4 (CD4 molecule)
- RHOD (ras homolog family member D)
- DARS1 (aspartyl-tRNA synthetase 1)
- PLG (plasminogen)
- LTA (lymphotoxin alpha)
- OR4F29 (olfactory receptor family 4 subfamily F member 29)
- IFI44L (interferon induced protein 44 like)
- PYY (peptide YY)
- FLNA (filamin A)
- VIPR2 (vasoactive intestinal peptide receptor 2)
- PZP (PZP alpha-2-macroglobulin like)
- MGP (matrix Gla protein)
- PTGS2 (prostaglandin-endoperoxide synthase 2)
- TOX (thymocyte selection associated high mobility group box)
- SOCS2 (suppressor of cytokine signaling 2)
- SELPLG (selectin P ligand)
- MPO (myeloperoxidase)
- SOD3 (superoxide dismutase 3)
- TFF1 (trefoil factor 1)
- XDH (xanthine dehydrogenase)
- CD109 (CD109 molecule)
